TECPR2
Homo sapiens, miEAA, miRTarBase mature

microRNAs (69):
hsa-miR-1234-3p hsa-miR-143-5p hsa-miR-1470 hsa-miR-15a-5p hsa-miR-15b-5p hsa-miR-16-5p hsa-miR-1909-3p hsa-miR-195-5p hsa-miR-204-5p hsa-miR-211-5p hsa-miR-216a-5p hsa-miR-216b-5p hsa-miR-2276-5p hsa-miR-2682-3p hsa-miR-29a-5p hsa-miR-3127-3p hsa-miR-32-5p hsa-miR-323b-5p hsa-miR-362-5p hsa-miR-3692-5p hsa-miR-3920 hsa-miR-3940-5p hsa-miR-3944-5p hsa-miR-410-5p hsa-miR-4287
hsa-miR-4469 hsa-miR-4507 hsa-miR-4667-3p hsa-miR-4685-3p hsa-miR-4713-5p hsa-miR-4715-3p hsa-miR-4737 hsa-miR-4742-3p hsa-miR-4768-5p hsa-miR-4793-5p hsa-miR-494-5p hsa-miR-500b-5p hsa-miR-5088-3p hsa-miR-5196-3p hsa-miR-600 hsa-miR-6071 hsa-miR-6132 hsa-miR-629-3p hsa-miR-642a-5p hsa-miR-6508-3p hsa-miR-661 hsa-miR-6722-3p hsa-miR-6728-3p hsa-miR-6756-3p hsa-miR-6762-5p
hsa-miR-6781-3p hsa-miR-6818-3p hsa-miR-6829-5p hsa-miR-6832-3p hsa-miR-6833-3p hsa-miR-6836-5p hsa-miR-6845-3p hsa-miR-6845-5p hsa-miR-6852-5p hsa-miR-6867-3p hsa-miR-6873-3p hsa-miR-6882-3p hsa-miR-6892-3p hsa-miR-7107-5p hsa-miR-7113-3p hsa-miR-92a-3p hsa-miR-92b-3p hsa-miR-93-3p hsa-miR-942-5p
